congenital anomalies of the kidney and urinary tract 1
Xenopus laevis, Alliance of Genome Resources disease annotations

A congenital anomalies of the kidney and urinary tract that has material basis in heterozygous mutation in the DSTYK gene on chromosome 1q32.

Identifier: DOID:0080206
Synonyms: CAKUT1; congenital anomalies of kidney and urinary tract 1; nonsyndromic renal hypodysplasia 1; RHDNS1
Parent terms: is a congenital anomalies of the kidney and urinary tract
Evidence codes: IEA electronic annotation

Associated genes (2):
- dstyk.L (dual serine/threonine and tyrosine protein kinase L homeolog): implicated via orthology, IEA based on DSTYK (Hsa)
- dstyk.S (dual serine/threonine and tyrosine protein kinase S homeolog): implicated via orthology, IEA based on DSTYK (Hsa)
